mitotic sister chromatid segregation
Danio rerio, ZFIN single-gene phenotypes, by affected structure or process

The cell cycle process in which replicated homologous chromosomes are organized and then physically separated and apportioned to two sets during the mitotic cell cycle. Each replicated chromosome, composed of two sister chromatids, aligns at the cell equator, paired with its homologous partner. One homolog of each morphologic type goes into each of the resulting chromosome sets.

Identifier: GO:0000070
Synonyms: mitotic chromosome segregation
Parent terms: is a sister chromatid segregation; is a mitotic cell cycle process; part of mitotic nuclear division
Child terms with annotated genes: mitotic spindle elongation (1); mitotic chromosome movement towards spindle pole (2); mitotic metaphase chromosome alignment (5); mitotic sister chromatid separation (2); mitotic spindle assembly (3)
Aspect: biological process

Genes whose perturbation gives this phenotype (3):
- aurka (aurora kinase A): (arrested) snu1Tg + MO1-aurka ZDB-PUB-130204-4
- ncapg (non-SMC condensin I complex, subunit G): (disrupted) kca66Tg; kca6Tg + MO1-ncapg + MO4-tp53 ZDB-PUB-090716-9
- birc5b (baculoviral IAP repeat containing 5b): (disrupted) birc5b<p1aiue> ZDB-PUB-130605-11

Further genes annotated to more specific terms (6):
cenpt dync1li2 ewsr1a pdcd2 plk1 stil
